Organism: Homo sapiens
Source: Gene Ontology annotations
Aspect: biological process
Evidence codes: IBA biological aspect of ancestor; IDA direct assay

Genes annotated directly (2):
- INSIG1 (insulin induced gene 1): involved in, IDA PMID:12202038; IDA PMID:15899885; IDA PMID:32322062; IBA
- INSIG2 (insulin induced gene 2): involved in, IDA PMID:15899885; IDA PMID:32322062; IBA

GO term: SREBP-SCAP complex retention in endoplasmic reticulum
Any process in which the SREBP-SCAP complex is maintained in the endoplasmic reticulum and prevented from moving elsewhere. The SREBP-SCAP complex is formed by the association of sterol regulatory element binding protein (SREBP) and SREBP-cleavage-activating protein (SCAP). In the absence of sterols, the SREBP-SCAP complex is packaged into COPII vesicles and travels to the Golgi apparatus to be processed. In the presence of sterols, the complex binds ER-resident proteins such as INSIG, which retain the complex in the ER.
Identifier: GO:0036316
Parent terms: is a maintenance of protein localization in endoplasmic reticulum; is a negative regulation of SREBP signaling pathway; part of cellular response to sterol
